# Human enterovirus C117 2C

Organism: Homo sapiens
Source: Enrichr library Virus-Host PPI P-HIPSTer 2020
Set type: human proteins that interact, or are predicted to interact, with a virus or viral protein
Resource: http://phipster.org/

Genes (17):
TERF1, TAP2, VCP, YWHAG, YWHAE, ATM, CFTR, TERF2, YWHAZ, YWHAH, GRB2, YWHAQ, YWHAB, TK1, STAT1, BRCA1, SRC
